Organism: Homo sapiens
Source: Harmonizome dataset Roadmap Epigenomics Histone Modification Site Profiles
Set type: histone modification site profile
Association: gene-histone modification site profile associations by modification of histone near gene in cell or tissue
Measurement: histone DNA-binding by ChIP-seq

Genes (36):
- ADGRE1 (adhesion G protein-coupled receptor E1)
- BRCC3 (BRCA1/BRCA2-containing complex subunit 3)
- CMC4 (C-X9-C motif containing 4)
- CRIPAK
- DEFB121 (defensin beta 121)
- ELFN1 (extracellular leucine rich repeat and fibronectin type III domain containing 1)
- FTHL17 (ferritin heavy chain like 17)
- GNL3L (G protein nucleolar 3 like)
- KRTAP12-3 (keratin associated protein 12-3)
- KRTAP4-6 (keratin associated protein 4-6)
- LCE3C (late cornified envelope 3C)
- LOC401320
- MIR379 (microRNA 379)
- MIR519B (microRNA 519b)
- MTCP1 (mature T cell proliferation 1)
- OPN1SW (opsin 1, short wave sensitive)
- OR10H3 (olfactory receptor family 10 subfamily H member 3)
- OR4C13 (olfactory receptor family 4 subfamily C member 13)
- OR4K17 (olfactory receptor family 4 subfamily K member 17)
- POM121L12 (POM121 transmembrane nucleoporin like 12)
- POTEA (POTE ankyrin domain family member A (gene/pseudogene))
- PQBP1 (polyglutamine binding protein 1)
- RIMBP2 (RIMS binding protein 2)
- ROCK1P1 (Rho associated coiled-coil containing protein kinase 1 pseudogene 1)
- SDR42E1 (short chain dehydrogenase/reductase family 42E, member 1)
- SLFN12L (schlafen family member 12 like)
- SNORA56 (small nucleolar RNA, H/ACA box 56)
- SNORA70G (small nucleolar RNA, H/ACA box 70G)
- SNORD115-47 (small nucleolar RNA, C/D box 115-47)
- SNX16 (sorting nexin 16)
- TNFSF11 (TNF superfamily member 11)
- XCR1 (X-C motif chemokine receptor 1)
- ZNF512 (zinc finger protein 512)
- ZNF518A (zinc finger protein 518A)
- ZNF615 (zinc finger protein 615)
- ZNF679 (zinc finger protein 679)

Gene list: H3K9me3_Fetal Lung
